Blastoma
Homo sapiens, Enrichr library Rare Diseases GeneRIF ARCHS4 Predictions

Set type: genes associated with a disease
Resource: https://www.ncbi.nlm.nih.gov/gene/about-generif

Genes (200):
KIF4A, CCDC14, RANBP2, ARHGAP11A, PLEKHA8, PANK3, PRPF40A, MTOR, NCAPD2, NCAPH, CCT6A, RBM12, WAPL, DEPDC1, KDM1A, CTNNB1, ANAPC1, TPX2, AHCTF1, LARP4, LRPPRC, CAPRIN1, SPAG5, TRIM33, GTF2I,
NUP153, NOLC1, UBA2, SP3, ICE1, FUBP1, PRC1, CCNA2, USP34, TMPO, BAZ1B, DDX17, UTP20, ASCC3, ANKRD17, EPRS1, ARL5A, CCDC6, KIF20B, SUPT16H, MSH2, IPO5, KPNB1, KDM3B, CIP2A,
CHD7, RNF169, HECTD1, GEMIN5, SMARCA5, RAD23B, ARL5B, NUP58, LRP6, CDCA2, PRKDC, GCN1, TPR, NCAPG2, EXO1, NEMP1, RYK, CNOT1, KNTC1, HNRNPC, SELENOI, SYNE2, PLK4, SLK, EIF4B,
SFPQ, UBR5, NSD2, DLGAP5, BCLAF1, EIF3A, MIB1, SMG1, RFC3, KIF11, CDC6, TUBB, ILF3, SLC38A1, TTK, KIF5B, TTF2, KIF23, OPA1, DHX15, HNRNPA3, ASPM, MCM10, TNPO1, PRPF8,
CDC25A, NUSAP1, CENPF, PPP4R3A, ESRP1, SIN3A, G3BP1, XPO1, LMNB1, NUP50, SYNCRIP, HLTF, KIF15, SMC4, CCT3, XRCC5, NCAPD3, POLR2B, NCAPG, USP7, DHX9, CBX5, BMS1, CAND1, PTPN13,
TRRAP, QSER1, HNRNPU, SMC6, PCM1, USP24, DTL, DEK, SERBP1, TRIP12, HEATR1, TCF20, HUWE1, NONO, PAICS, SMC2, MAPK6, SRPK1, MGA, CHD4, NDC1, PCNA, MDN1, BUB1, IPO7,
RRM1, SMAD5, PARP1, HNRNPA1, WDHD1, SRSF1, ECT2, PTAR1, FANCI, TOP2A, RIF1, NUP155, PIK3C2A, MCM3, ETF1, POLA1, CKAP5, FXR1, MKI67, MCM2, PPP6R3, ATAD2, HSPD1, NUP205, TICRR,
KIF14, XPOT, MCM4, MED13, NSD1, CSNK2A1, SMARCC1, TOPBP1, SP1, U2SURP, CSE1L, LARP1, SKP2, RAD21, RCC2, NUFIP2, BUB1B, PDS5A, BIRC6, TASOR2, GMPS, MELK, DDX21, KTN1, TJP1
